# Hardikar syndrome

Organism: Homo sapiens
Source: Orphanet rare diseases and associated genes

A rare multiple congenital malformation syndrome, characterized by an association of cleft lip and palate, patchy pigmentary retinopathy (cat's paw), obstructive liver disease (cholestasis, portal hypertension etc.) and obstructive renal disease (ectopic ureteric insertion, obstruction, vesicoureteral reflux and hydronephrosis). Gastrointestinal tract involvement (malrotation, gastresophageal reflux etc.) and cardiac involvement (coarctation of aorta, pulmonary artery stenosis, etc.) have also been reported. An overlap with Kabuki syndrome is debated.

Associated genes (1):
- MED12 (mediator complex subunit 12): disease-causing germline mutation(s) (loss of function), PMID:33244166 PMID:35385210

Identifier: ORPHA:1415
Parent terms: is a Orofacial clefting syndrome; is a Rare disorder with progressive predominantly chorioretinal disorder as a major feature
